Cell type: Langerhans cell, fallopian tube
Species: Homo sapiens
Database: Human Reference Atlas ASCT+B tables
Located in: lamina propria of Fallopian tube intramural segment; lamina propria of Fallopian tube isthmus; lamina propria Fallopian tube ampulla; lamina propria of Fallopian tube infundibulum; lamina propria of Fallopian tube fimbria
Organ: fallopian tube

Protein markers (1):
- CD207 (CD207 molecule)
